# Childhood T Lymphoblastic Lymphoma

Organism: Homo sapiens
Source: Harmonizome dataset DisGeNET Gene-Disease Associations
Set type: disease
Association: gene-disease associations curated from genetic association studies
Measurement: genetic association by data aggregation from genome-wide association and other genetic association studies

Genes (20):
- NRAS (NRAS proto-oncogene, GTPase)
- SEC31A (SEC31 homolog A, COPII component)
- NINJ1 (ninjurin 1)
- ALB (albumin)
- KIT (KIT proto-oncogene, receptor tyrosine kinase)
- BCL2 (BCL2 apoptosis regulator)
- TPR (translocated promoter region, nuclear basket protein)
- NOTCH1 (notch receptor 1)
- MPO (myeloperoxidase)
- FGFR1 (fibroblast growth factor receptor 1)
- CR2 (complement C3d receptor 2)
- ZMYM2 (zinc finger MYM-type containing 2)
- PTPN11 (protein tyrosine phosphatase non-receptor type 11)
- ICAM1 (intercellular adhesion molecule 1)
- PDGFRA (platelet derived growth factor receptor alpha)
- TLX1 (T cell leukemia homeobox 1)
- JAK2 (Janus kinase 2)
- CD33 (CD33 molecule)
- C12orf42 (chromosome 12 open reading frame 42)
- PDGFRB (platelet derived growth factor receptor beta)

Link: https://www.disgenet.org/browser/0/1/0/C1332998
